Organism: Homo sapiens
Source: TFLink, small-scale evidence

Targets (9):
- CDH1 (cadherin 1): inferred by curator [TRRUST]; PMID 20728449, 29087512
- CDH2 (cadherin 2): inferred by curator [TRRUST]; PMID 20728449, 29087512
- EPSTI1 (epithelial stromal interaction 1): inferred by curator [TRRUST]; PMID 29087512, 24096480
- FN1 (fibronectin 1): inferred by curator [TRRUST]; PMID 20728449, 29087512
- FZR1 (fizzy and cell division cycle 20 related 1): inferred by curator [TRRUST]; PMID 20728449, 29087512
- MMP14 (matrix metallopeptidase 14): inferred by curator [TRRUST]; PMID 29087512, 23812425
- MMP9 (matrix metallopeptidase 9): inferred by curator [TRRUST]; PMID 21151179, 29087512
- SLC22A3 (solute carrier family 22 member 3): inferred by curator [TRRUST]; PMID 29087512, 17671186
- VIM (vimentin): chromatin immunoprecipitation assay, inferred by curator [GTRD, TRRUST]; PMID 20728449, 29087512, 27924024

Transcription factor: KLF8 (KLF transcription factor 8)
